# negative regulation of DNA-templated DNA replication

Organism: Homo sapiens
Source: Harmonizome dataset GO Biological Process Annotations 2025
Set type: biological process
Association: gene-biological process associations from curated gene annotations
Measurement: association by literature curation

Genes (9):
- CAMSAP3 (calmodulin regulated spectrin associated protein family member 3)
- CDT1 (chromatin licensing and DNA replication factor 1)
- DYNLL1 (dynein light chain LC8-type 1)
- FBXO5 (F-box protein 5)
- GMNN (geminin DNA replication inhibitor)
- LRIG3 (leucine rich repeats and immunoglobulin like domains 3)
- SLFN11 (schlafen family member 11)
- TIMELESS (timeless circadian regulator)
- TIPIN (TIMELESS interacting protein)

Link: http://amigo.geneontology.org/amigo/term/GO:2000104
